# Centralspindlin complex

Organism: Homo sapiens
Source: Enrichr library Jensen COMPARTMENTS
Set type: proteins located in a subcellular compartment
Resource: http://compartments.jensenlab.org/

Genes (51):
RAB8A CGNL1 PLK1 CGN INCENP LATS1 NUSAP1 LIMK1 RAB11A PARD3 KIF23 BIRC5 PLEKHG6 TOP3A CDT1 WAPL CHMP4C IKBKG PWAR5 KIF20A NEAT1 CUX1 ECT2 TEX14 IQGAP1
CEP55 MICAL3 ROCK2 RACGAP1 CTNNA3 CTNNA1 VAMP8 ARHGAP5 ARHGAP1 SHCBP1 CDK1 FMN1 STARD13 IQGAP3 KIF4A ARHGEF7 AURKB IQGAP2 TIAM1 NUDC CDC14A VTI1B CDH17 CDCA8 ANLN
RHOA
